Gene set: piecemeal microautophagy of the nucleus
Species: Homo sapiens
Database: Harmonizome dataset GO Biological Process Annotations 2023
Description: Degradation of a cell nucleus by microautophagy. (Gene Ontology, GO_0034727)
Link: http://amigo.geneontology.org/amigo/term/GO_0034727
Set type: biological process
Association: gene-biological process associations from curated gene annotations
Measurement: association by literature curation

Genes (10):
ATG13 ATG2A ATG2B ATG7 RB1CC1 SNX33 SNX7 ULK1 ULK2 ULK3
